# alpha-16-mannosylglycoprotein 6-beta-N-acetylglucosaminyltransferase activity

Organism: Homo sapiens
Source: miEAA, miRPathDB GO Molecular function mature

microRNAs (1):
- hsa-miR-5681a
